sarcosine dehydrogenase activity
Danio rerio, Gene Ontology annotations

Catalysis of the reaction: sarcosine + H2O + electron-transfer flavoprotein = glycine + formaldehyde + reduced electron-transfer flavoprotein.

Identifier: GO:0008480
Parent terms: is a oxidoreductase activity, acting on the CH-NH group of donors, flavin as acceptor
Aspect: molecular function
Evidence codes: IEA electronic annotation

Genes annotated directly (1):
- sardh (sarcosine dehydrogenase): enables, IEA
